GO term: diadenosine tetraphosphate biosynthetic process
Species: Gallus gallus
Database: Gene Ontology annotations
Description: The chemical reactions and pathways resulting in the formation of diadenosine tetraphosphate, a derivative of the nucleoside adenosine with four phosphate groups attached.
Identifier: GO:0015966
Synonyms: diadenosine tetraphosphate anabolism; diadenosine tetraphosphate biosynthesis; diadenosine tetraphosphate formation; diadenosine tetraphosphate synthesis
Parent terms: is a diadenosine polyphosphate biosynthetic process
Aspect: biological process
Evidence codes: IBA biological aspect of ancestor; IEA electronic annotation

Genes annotated directly (2):
- A0A8V1AAU9: involved in, IEA
- CHST4 (carbohydrate sulfotransferase 4): involved in, IBA; IEA
